Organism: Homo sapiens
Source: Harmonizome dataset HMDB Metabolites of Enzymes
Set type: metabolite
Association: protein-metabolite associations by manual literature curation
Measurement: association by literature curation

Genes (34):
APOA1, APOA4, APOA5, APOB, APOC3, APOE, CD36, CEL, CES1, CETP, CPT1A, CPT1B, CPT2, DGAT1, DGAT2, LIPA, LIPC, LIPE, LIPF, LIPG, LPL, MGLL, MOGAT1, MOGAT2, MOGAT3,
MTTP, P4HB, PLB1, PNLIP, PNLIPRP1, PNLIPRP2, PNPLA3, PNPLA4, SLC27A1

Gene set: TG(18:3(6Z,9Z,12Z)/20:3(5Z,8Z,11Z)/20:5(5Z,8Z,11Z,14Z,17Z))
Link: http://www.hmdb.ca/metabolites/HMDB53023
